# Disk, Herniated

Organism: Homo sapiens
Source: Harmonizome dataset DisGeNET Gene-Disease Associations
Set type: disease
Association: gene-disease associations curated from genetic association studies
Measurement: genetic association by data aggregation from genome-wide association and other genetic association studies

Genes (30):
- IL20 (interleukin 20)
- CSF2 (colony stimulating factor 2)
- CHI3L1 (chitinase 3 like 1)
- MMP13 (matrix metallopeptidase 13)
- AKT2 (AKT serine/threonine kinase 2)
- PTK2B (protein tyrosine kinase 2 beta)
- IL10 (interleukin 10)
- ELN (elastin)
- PIK3CG (phosphatidylinositol-4,5-bisphosphate 3-kinase catalytic subunit gamma)
- IL17A (interleukin 17A)
- PIK3CA (phosphatidylinositol-4,5-bisphosphate 3-kinase catalytic subunit alpha)
- TNF (tumor necrosis factor)
- ARTN (artemin)
- PTGS2 (prostaglandin-endoperoxide synthase 2)
- ADAMTS3 (ADAM metallopeptidase with thrombospondin type 1 motif 3)
- PIK3CD (phosphatidylinositol-4,5-bisphosphate 3-kinase catalytic subunit delta)
- AKT3 (AKT serine/threonine kinase 3)
- CXCL1 (C-X-C motif chemokine ligand 1)
- AKT1 (AKT serine/threonine kinase 1)
- LAMC2 (laminin subunit gamma 2)
- MMP3 (matrix metallopeptidase 3)
- IL1B (interleukin 1 beta)
- COL9A2 (collagen type IX alpha 2 chain)
- PIK3CB (phosphatidylinositol-4,5-bisphosphate 3-kinase catalytic subunit beta)
- IL23A (interleukin 23 subunit alpha)
- IL17B (interleukin 17B)
- ADAMTS4 (ADAM metallopeptidase with thrombospondin type 1 motif 4)
- ACAN (aggrecan)
- CXCL8 (C-X-C motif chemokine ligand 8)
- IL6 (interleukin 6)

Link: https://www.disgenet.org/browser/0/1/0/C0242362
